Superior olivary complex, periolivary region
Mus musculus, Enrichr library Allen Brain Atlas

Set type: genes expressed above or below the brain average in a brain structure
Resource: http://www.brain-map.org/

Up-regulated or higher (301):
Abhd11, Accs, Acoxl, Adamdec1, Adamtsl5, Adat2, Adgrg7, Adh7, Agmat, Alkbh4, Allc, Ano4, Ar, Arhgap22, Arrdc5, Asb9, Atg7, Atp5pf, Atp8b1, Atpsckmt, B3galt4, B3gnt7, Baiap2l1, Bcs1l, Bfsp2,
Bhlha9, Bpifb1, Btbd1, C19ORF47, C1ql4, C8ORF33, Calcb, Casp14, Casp8, Cav1, Ccdc116, Ccne2, Ccrl2, Ccs, Cd200r1, Cd302, Cd48, Cdcp2, Cdv3, Chad, Chpt1, Cidea, Cideb, Cisd2, Clec11a,
Clec4a2, Cln3, Clpb, Cmtm3, Cnn1, Cnot6, Col14a1, Col9a1, Coq7, Cox16, Creb3l1, Creb3l3, Cripto, CSHL1, Scp2, Ctxn2, Cyb5d1, Cyp1a2, Cyp1b1, Cysltr2, Dbp, Dbx1, Dcbld1, Ddit4l, Cr2,
Dhdh, Diaph3, Dlgap5, Dnai7, E2f2, Eaf2, Efna4, Elovl5, Emilin2, Enox2, Erich1, Esrrb, Evi2a, Fam89b, Fars2, Fbxo32, Fes, Fgd6, Fgfr4, Fkbp11, Foxl1, Galk1, Gcgr, Gcnt1, Gcsh,
Glra4, Gphb5, Gpn3, Gpr84, Grin3b, Gsdmd, Gsdme, Gsta3, Gstm1, Gstm3, Gstm4, Gtf3c5, Haus4, HLA-A, Hmox1, Hoxb9, Hsd17b2, Hsd3b2, Hspb2, Htr6, Hunk, Icam4, Il18rap, Il1rl1, Il22ra1,
Il36a, Ildr1, Insc, Ints9, Irak3, Itga1, Itga3, Itpripl1, Kat2b, Katnip, Kcna10, Kcnh6, Kcnk18, Kcnq4, Kctd15, Klhl15, Klhl24, Klhl8, Klk10, Krcc1, Lair1, Letmd1, Lgsn, Llph, Lmo1,
Lrat, Lrriq4, Lsm2, Macrod1, Mapkap1, Matn1, Mfsd6l, Mlana, Mmp3, Mospd1, Mrpl12, Mrps35, Pip, Mthfd2, Mto1, Mvk, Nat1, Nek5, Nhlh1, Nme6, Myc, Nrap, Nrg4, Nsun3, Nudt7,
Nup210l, Nup42, Nxnl2, Oas1b, Ocm, Opa3, Or11h6, OR1I1, Or51i1, Or52b4, P2ry2, Pafah2, Pappa, Parvg, Pglyrp2, Pgr, Pla2g4a, Plaat3, Popdc3, Ppl, Prap1, Prelid3b, Prmt3, Proc, Prr5,
Prss37, Ptger4, Rab7b, Rbm4b, Reg3a, Relb, Riok1, Rnaseh2a, Rps13, Rubcnl, Rwdd2b, Rwdd4a, S100b, Sack1b, Samd11, Samd3, Sbno2, Sgca, Spp1, Shcbp1, Shh, Shq1, Shroom1, Siah3, Slamf7,
Slc11a2, Slc16a10, Slc17a2, Slc18a3, Slc28a2, Slc6a9, Slc7a10, Slco1c1, Smpd2, Smurf1, Snx20, Snx8, Sowahd, Spaca7, Spata16, Spsb2, Stambpl1, Stat1, Steap4, Stk11ip, Stk24, Stk31, Stk32a, Styxl1, Surf6,
Syt15, TAS2R60, Tatdn1, Tbx6, Tchhl1, Tfb1m, Thumpd1, Tlcd2, Tm7sf2, Tmed1, Tmem125, Tmem207, Tmem219, Tmem38b, Tmem53, Tmigd1, Tmprss3, Tmub1, Tnfrsf1a, Tnk1, Topbp1, TPD52L3, Trdn, Trib3, Trmt11,
Tsc22d4, Tsfm, Ttc9c, Ttll9, Ttn, Tyrp1, Tyw1, Ubqlnl, Unc119, Ung, Vac14, Vars1, Wee2, Wnt10b, Wnt8b, Xkr9, Ythdf2, Zcwpw1, Zcwpw2, Zdhhc19, Zfand2a, Zfp263, Zfp296, Zfp503, Zfp750,
Zfp90

Down-regulated or lower (300):
Pgrmc1 Rnf215 Il5ra Or6a2 Grtp1 Qsox2 Man1b1 Brd2 Itgae Nop58 Cebpa Sirt4 Ip6k1 Unc80 Cryzl1 Zfp12 Setdb1 Camk1 Casd1 Acox1 Dpp10 Zmym4 Aldob Aplp2 Rgs8
Ncoa3 Ppt1 Nln Ganab Sdc3 Cth Zfp512b C17ORF98 Fam53c Glmn Ero1a Ccdc90b Sap130 Ahctf1 Sergef Taf6 Cacna2d1 Prc1 Nktr C8ORF76 Itch Vps33a Osmr Mmd Sh2b1
Klhl36 Alox15 Lingo2 Themis Fap Lmtk3 Fxyd7 Clp1 Hdac8 Sar1a Cutc Cdc16 Lhx9 Grik1 Prr14 Glce Rer1 Phlpp2 Prss57 Dpy19l3 Kdm6a Slco2a1 Bloc1s2 Gins2 Mtrf1l
Dbx2 Ralgapb Pdxp Lama4 Hpdl Clk4 Slc2a13 Mpdz Zfp697 Srsf6 Bbs9 Tjp1 Atf7 Ldha Kctd14 Xcl1 Fbxl19 Ptpra Rai14 Set Sycp1 Syt1 Ccdc138 Stag3 Rab12
Garnl3 Slc71a2 Zkscan1 Lrrn2 Uba2 Fgf14 Hnrnph3 Kremen1 Clcn1 Chst11 Pbx2 Trim40 Timp2 Ctdsp2 Nr2c2 Sri Map3k15 Colgalt1 Kcnf1 Nhlrc2 Tcerg1 Ddost Usp34 Gpr20 Flvcr1
Krtcap3 Rev3l Nt5m C19ORF44 Dnm1 Cpsf7 Slc16a5 Gigyf1 Etf1 Ddx6 Mettl8 Rs1 Glipr1l2 Gria1 Vrk1 Cul4b Arglu1 Ssb Fgf13 Gpr55 Hpcal4 Ddx5 Ajap1 Zfp207 Pum2
Pcdha11 Lamp3 Rarg Fgfr3 Pdx1 Nlgn1 Atxn7l1 Unc5d Srek1 Acvr1b Rprm Ctsg Ankrd34a Cct2 Kctd20 Ap3d1 Prpf38b Nrarp Dctn4 Septin5 Fstl4 Snrpd1 Nedd8 Krt18 ZNF597
Sdc2 Fuca1 Gpr50 Cul1 Nwd1 Kctd12 Adsl Zer1 Pef1 Hyou1 Cfp Zmym3 Scml4 Zmym5 ZNF280B Stx5a Ccdc47 Gbx1 Brd9 LOC102288414 Zc3h6 Adcyap1 Otof Bpnt2 Nlgn3
Tob1 H2ac15 Acvr2b Nkpd1 Atp6v0a2 Grip1 Ophn1 Pisd Elf1 Drap1 Chchd4 Mtch1 Gnai2 Hps1 Osr2 Ica1l Gbe1 Bbx Uchl5 As3mt Lepr Pacc1 Csnk2a2 Itga11 Spg21
C6ORF15 Tub Stox2 Sh2d7 Pdcd4 Eps8l2 Ankrd52 Palm3 Urm1 C1ORF95 Armc10 Xbp1 Cyyr1 Atp13a1 Marveld1 Shc2 Parvb Prdm14 Mdh1 Dlk2 Slc27a1 Gabbr1 Tmem67 Tollip Rnh1
Prrg3 Kat2a Gipr Agap2 Unc5c Foxj2 Spata20 Astn1 Ppp1r11 Ctsf Ubtf Cyld Srsf1 Msl1 Ptpn5 Snx33 Akap8l Safb Adnp Gpm6a Kdm2a Smpd3 Flrt3 Grem2 Vwc2
Zfp551 Usp29 Fam174a Kynu Oxsr1 Zfp664 Il20 Qpctl Ddx25 Ttyh3 C12ORF55 Shox2 Kmt5b Dzip3 Trmt112 Smarcc2 Gdpd1 Pcdhga10 Pnma2 Nrm Pcmtd2 Ifit1 Park7 Pdss1 Npas2
